Organism: Homo sapiens
Source: DisGeNET, all sources
Class: Congenital Abnormality

Score 0.1 to 0.3 (112):
RUNX2, CREBBP, AKT1, ALX3, BGN, BMP2, BMP4, CDC6, CDH1, CDH11, CLCN1, COL2A1, COL11A1, DKC1, DLG1, DLX4, EDA, EDNRA, EP300, ERF, FBN1, GPC4, FGD1, FGFR1, FGFR3,
FGFR2, FOXC1, FLNB, GJA1, GLI2, IL11RA, IRF6, KCNJ2, LBR, LRP6, SMAD4, MMP2, MSX1, ORC1, ORC4, PARN, PAX3, PAX9, PDE4D, PDGFRB, PIK3CA, PITX2, PRKAR1A, PTCH1, PTEN,
NECTIN1, RPS6KA3, SKI, SON, TCOF1, TERC, TERT, TGFA, TWIST1, UBB, UBE3A, SUMO1, WNT10B, ALX1, KDM5C, AXIN2, CDC45, TP63, DCHS1, EFTUD2, ARHGAP29, POLR1C, MAFB, MED12, SLC12A6,
SF3B4, SEC23A, STAMBP, CHSY1, KAT6B, ORC6, RAB3GAP2, POLR1A, KIFBP, ZBTB20, TINF2, SLC25A24, GMNN, POLR1D, ZDHHC9, RAB23, RTEL1, TMCO1, WRAP53, NOP10, NHP2, GRHL3, SMOC1, IFIH1, UPF3B,
FAT4, USB1, CTC1, WNT10A, CDT1, ADAMTS10, SCARF2, GORAB, TWIST2, EDARADD, B3GLCT, VPS13B

Score below 0.1, mostly text-mined (1):
SNAI1

Disease: Hypoplasia of the maxilla
UMLS: C0240310
